response to superoxide
Homo sapiens, Harmonizome dataset GO Biological Process Annotations 2015

Any process that results in a change in state or activity of a cell or an organism (in terms of movement, secretion, enzyme production, gene expression, etc.) as a result of a superoxide stimulus. Superoxide is the anion, oxygen-, formed by addition of one electron to dioxygen (O2) or any compound containing the superoxide anion. (Gene Ontology, GO_0000303)

Link: http://amigo.geneontology.org/amigo/term/GO:0000303
Set type: biological process

Genes (7):
- ADPRS (ADP-ribosylserine hydrolase)
- ERCC6 (ERCC excision repair 6, chromatin remodeling factor)
- PARP1 (poly(ADP-ribose) polymerase 1)
- SOD1 (superoxide dismutase 1)
- SOD2 (superoxide dismutase 2)
- UCP2 (uncoupling protein 2)
- UCP3 (uncoupling protein 3)
